Set: igf2r
Organism: Homo sapiens
Source: Harmonizome dataset GeneRIF Biological Term Annotations
Set type: biological term
Association: gene-biological term associations from literature-supported statements describing functions of genes
Measurement: association by literature curation
insulin-like growth factor 2 receptor. This gene encodes a receptor for both insulin-like growth factor 2 and mannose 6-phosphate, although the binding sites for either are located on different segments of the receptor. This receptor functions in the intracellular trafficking of lysosomal enzymes, the activation of transforming growth factor beta, and the degradation of insulin-like growth factor 2. While the related mouse gene shows exclusive expression from the maternal allele, imprinting of the human gene appears to be polymorphic, with only a minority of individuals showing expression from the maternal allele. [provided by RefSeq, Apr 2013] (NCBI Entrez Gene Database, 3482)

Genes (17):
- ADAMTS19 (ADAM metallopeptidase with thrombospondin type 1 motif 19)
- CTCF (CCCTC-binding factor)
- H19 (H19 imprinted maternally expressed transcript)
- IFNG (interferon gamma)
- IGF1 (insulin like growth factor 1)
- IGF1R (insulin like growth factor 1 receptor)
- IGF2 (insulin like growth factor 2)
- IGF2R (insulin like growth factor 2 receptor)
- IGFBP1 (insulin like growth factor binding protein 1)
- IGFBP2 (insulin like growth factor binding protein 2)
- IGFBP3 (insulin like growth factor binding protein 3)
- IGFBP5 (insulin like growth factor binding protein 5)
- IRS1 (insulin receptor substrate 1)
- IRS2 (insulin receptor substrate 2)
- IRS4 (insulin receptor substrate 4)
- MIR657 (microRNA 657)
- USF2 (upstream transcription factor 2, c-fos interacting)
